GO term: proteasome-mediated ubiquitin-dependent protein catabolic process
Organism: Homo sapiens
Source: Gene Ontology annotations
Aspect: biological process
Evidence codes: IBA biological aspect of ancestor; IC inferred by curator; IDA direct assay; IEA electronic annotation; IMP mutant phenotype; ISO sequence orthology; ISS sequence or structural similarity; NAS non-traceable author statement; TAS traceable author statement
The chemical reactions and pathways resulting in the breakdown of a protein or peptide by hydrolysis of its peptide bonds, initiated by the covalent attachment of ubiquitin, and mediated by the proteasome.
Identifier: GO:0043161
Synonyms: proteasomal pathway; proteasomal ubiquitin-dependent protein breakdown; proteasomal ubiquitin-dependent protein catabolic process; proteasomal ubiquitin-dependent protein catabolism; proteasomal ubiquitin-dependent protein degradation
Parent terms: is a ubiquitin-dependent protein catabolic process; is a proteasomal protein catabolic process
Child terms with annotated genes: anaphase-promoting complex-dependent catabolic process (22); SCF-dependent proteasomal ubiquitin-dependent protein catabolic process (80); ubiquitin-dependent protein catabolic process via the N-end rule pathway (5); cytoplasm protein quality control by the ubiquitin-proteasome system (3); nuclear protein quality control by the ubiquitin-proteasome system (4); ubiquitin-dependent protein catabolic process via the C-end degron rule pathway (16); ribosome-associated ubiquitin-dependent protein catabolic process (18)

Genes annotated directly (262):
- CLOCK: involved in, ISS; IEA
- SKP1: involved in, IDA PMID:15145941; NAS PMID:34445249; IDA PMID:34480022
- UBR1: involved in, IDA PMID:15548684
- KLHL20: involved in, IDA PMID:20389280; NAS PMID:29249570; IBA; IEA
- KLHL35: involved in, NAS PMID:29249570; IBA
- ZNRF4: involved in, IDA (part of negative regulation of nucleotide-binding oligomerization domain containing 2 signaling pathway) PMID:28656966
- ARRB2: involved in, IMP PMID:15878855; IEA
- FBXO9: involved in, IDA PMID:34480022
- PJA2: involved in, IMP PMID:33934390; IBA
- KLHL6: involved in, NAS PMID:29249570; IDA PMID:29695787; IBA
- FBXO28: involved in, IDA PMID:27754753
- ATXN3: involved in, ISS; IBA; IEA
- UFD1: involved in, NAS PMID:39329031; IEA
- SEM1: involved in, NAS PMID:19489727; NAS PMID:33729481
- KLHL22: involved in, IMP PMID:29769719; IDA (part of positive regulation of T cell mediated immune response to tumor cell; part of positive regulation of T cell activation) PMID:33109719; IDA PMID:37788672; IBA
- CSNK1A1: involved in, NAS PMID:9601641
- AGAP3: involved in, ISO; IBA
- PSMA6: involved in, NAS PMID:19489727; NAS PMID:33729481; IDA PMID:34702852; IBA
- TBX21 (T-box transcription factor 21): involved in, ISS; IEA
- PSMA2: involved in, NAS PMID:19489727; NAS PMID:33729481; IDA PMID:34702852; ISS; 1 more
- ARIH2: involved in, IDA PMID:31253590; IDA PMID:33268465
- KLHDC2: involved in, IDA PMID:26138980
- KBTBD2: involved in, NAS PMID:37628845; IBA
- RAB40B: involved in, IMP (part of positive regulation of cell migration; part of negative regulation of actin filament bundle assembly) PMID:33999101
- DCAF13: involved in, IDA (part of epigenetic programming in the zygotic pronuclei) PMID:30111536; IDA (part of spindle assembly involved in female meiosis) PMID:31492966
- UCHL1: involved in, NAS PMID:24252804
- ENC1: involved in, NAS PMID:29249570
- KLHL23: involved in, NAS PMID:29249570; IBA
- PML: involved in, IDA PMID:22406621
- PSMB4: involved in, NAS PMID:19489727; IMP PMID:26524591; NAS PMID:33729481; IDA PMID:34702852; 1 more
- NDFIP2: involved in, IMP PMID:18776082
- YPEL5: involved in, NAS PMID:35682545
- FBXO11 (F-box protein 11): involved in, IDA PMID:25827072; IMP PMID:29059170; IBA; IEA
- FBXO44: involved in, IDA PMID:23086937; IDA PMID:25970626
- KLHL21: involved in, NAS PMID:29249570; IBA
- PSMC4: involved in, NAS PMID:19489727; NAS PMID:33729481; IBA
- KCTD13: involved in, IDA PMID:19782033; IBA; IEA
- KLHL24: involved in, NAS PMID:29249570; IBA
- PRKN: involved in, IDA (has input GPR37) PMID:11439185; IDA (has input ZNF746; occurs in substantia nigra; has input ZNF746; occurs in striatum) PMID:21376232
- TRIM26: involved in, IDA PMID:29203640
- GID4: involved in, NAS PMID:35682545; IBA
- KLHL7: involved in, NAS PMID:29249570; IBA
- ERCC8: involved in, IDA PMID:16751180; IBA
- CUL3: involved in, IDA PMID:15601839; IDA (part of cellular response to oxidative stress) PMID:15601839; IDA PMID:19261606; IDA PMID:19782033; 20 more
- FBXO45: involved in, NAS PMID:34445249; ISS; IBA; IEA
- DCAF1: involved in, IDA PMID:28242748; IDA PMID:34259627
- PSMD6: involved in, NAS PMID:19489727; NAS PMID:33729481; IBA
- ADRM1: involved in, NAS PMID:19489727; NAS PMID:33729481
- PSMD11: involved in, NAS PMID:19489727; NAS PMID:33729481
- KLHL12: involved in, NAS PMID:29249570; IBA
- UBE4B: acts upstream of or within, IDA PMID:23509263
- APPBP2: involved in, IDA PMID:26138980; ISS (part of negative regulation of beige fat cell differentiation); IBA; IEA
- KLHDC3: involved in, IDA PMID:26138980
- MYCBP2: involved in, NAS PMID:34445249
- CRBN: involved in, IMP PMID:20223979; IBA
- KIF14: involved in, IMP PMID:24854087
- PSMD12: involved in, NAS PMID:19489727; NAS PMID:33729481
- KEAP1: involved in, IDA (part of cellular response to oxidative stress) PMID:15601839; IDA PMID:15601839; IDA PMID:29249570; IBA
- UBE2D3: involved in, IDA PMID:20347421
- FBXW7: involved in, IDA PMID:15103331; IMP (has input RICTOR; has input MTOR) PMID:25897075; IMP PMID:35395208
- SPOPL: involved in, IMP PMID:22632832; NAS PMID:22632832; IBA; IEA
- GSK3B: involved in, NAS PMID:9601641
- PSMD4: involved in, NAS PMID:19489727; NAS PMID:33729481; IBA
- WDR26: involved in, NAS PMID:35682545; IBA
- ASB9: involved in, IDA PMID:25654263; IDA PMID:33268465
- CUL1: involved in, IDA (part of positive regulation of canonical NF-kappaB signal transduction) PMID:10644755; IDA PMID:10644755; IDA PMID:15145941; IDA PMID:34480022; 1 more
- PSMA5: involved in, NAS PMID:19489727; NAS PMID:33729481; IDA PMID:34702852; IEA; 1 more
- MARCHF6 (membrane associated ring-CH-type finger 6): involved in, IDA PMID:24449766; IBA
- CUL4A: involved in, IMP (has input JUN) PMID:14739464; IBA; IEA
- FBXL17: involved in, IDA PMID:30190310
- PEX10: involved in, ISS (part of protein quality control for misfolded or incompletely synthesized proteins) PMID:35768507
- SOCS2: involved in, IDA PMID:11781573; IDA PMID:21980433; IDA PMID:25505247; IDA PMID:34857742
- KAT5 (lysine acetyltransferase 5): involved in, IMP PMID:18397884
- RMND5A: involved in, NAS PMID:35682545; IEA; IBA
- PCNP: involved in, IDA PMID:14741369; IBA
- ARRB1 (arrestin beta 1): involved in, IMP PMID:15878855; IEA
- PSMD2: involved in, NAS PMID:19489727; NAS PMID:33729481; IBA
- RNF7: involved in, IDA PMID:21980433; IDA PMID:22190037; IDA PMID:27910872; IDA PMID:31253590; 9 more
- KLHL11 (kelch like family member 11): involved in, NAS PMID:29249570; IBA
- KLHL1 (kelch like family member 1): involved in, NAS PMID:29249570; IBA
- GSK3A: involved in, NAS PMID:9601641; ISS; IEA
- TRIM13: involved in, IDA PMID:17314412; IDA PMID:21333377
- RNF122: involved in, IMP PMID:20553626
- KBTBD6: involved in, IMP PMID:25684205; NAS PMID:25684205; IBA; IEA
- PSMD13: involved in, NAS PMID:19489727; NAS PMID:33729481
- RBCK1: involved in, IMP PMID:17449468; IBA
- USP44: involved in, ISS; IEA
- TNFAIP1 (TNF alpha induced protein 1): involved in, IDA PMID:19782033; IBA; IEA
- PSMC1: involved in, NAS PMID:19489727; NAS PMID:33729481; IBA
- NHLRC1: involved in, IDA PMID:15930137; IBA; IEA
- HECTD3: involved in, IDA PMID:18194665; IBA
- PRAMEF9: involved in, IDA PMID:26138980
- FEM1B: involved in, IDA PMID:24076122; IBA
- MKLN1: involved in, NAS PMID:35682545
- FBXW5: involved in, IDA PMID:18381890
- UBE2C: involved in, IDA PMID:27910872
- PSMC5: involved in, IDA PMID:12110588; NAS PMID:19489727; NAS PMID:33729481; IBA
- PSMB2: involved in, NAS PMID:19489727; NAS PMID:33729481; IDA PMID:34702852; IBA
- KBTBD8: involved in, NAS PMID:26399832; IBA
- BTRC: involved in, IDA PMID:15917222
- VHL: involved in, IDA PMID:34290272; IBA
- GID8: involved in, NAS PMID:35682545; IBA
- KLHL42: involved in, IDA PMID:19261606; NAS PMID:29249570; IBA
- KLHL8: involved in, NAS PMID:29249570; IBA
- KLHL15: involved in, NAS PMID:29249570
- WWP1: involved in, IBA; IEA
- SMAD6: involved in, IDA (part of negative regulation of osteoblast differentiation) PMID:16299379; IDA PMID:19561075; IDA (part of negative regulation of MyD88-dependent toll-like receptor signaling pathway) PMID:21897371
- PPP2R5C: acts upstream of or within, IMP PMID:16717086
- RANBP9: involved in, NAS PMID:35682545; IBA
- KBTBD13: involved in, NAS PMID:22542517
- FBXO31: involved in, IDA PMID:24828503; IDA PMID:29279382; IDA (part of cellular response to oxidative stress) PMID:39880951
- RMND5B: involved in, NAS PMID:35682545; IEA; IBA
- KBTBD7: involved in, IMP PMID:25684205; NAS PMID:25684205; IBA; IEA
- FBXO7: involved in, IDA PMID:36646384
- ZNRD2: involved in, IMP PMID:37480851
- KCTD17 (potassium channel tetramerization domain containing 17): involved in, IMP PMID:25270598; IBA
- KLHL38: involved in, NAS PMID:29249570; IBA
- ELOC: involved in, NAS PMID:31273098
- ZFAND2B: involved in, IMP PMID:26692333; IBA; IEA
- DDB1: involved in, IMP (has input JUN) PMID:14739464; IMP PMID:20223979; IDA PMID:25970626; IDA (part of epigenetic programming in the zygotic pronuclei) PMID:30111536; 2 more
- ZSWIM8: involved in, IDA PMID:33184234
- RAB40A (RAB40A, member RAS oncogene family): involved in, IMP (part of negative regulation of focal adhesion disassembly) PMID:26598620
- PSMB9: involved in, IMP PMID:26524591; IBA
- UBE2W: involved in, IDA (part of negative regulation of TORC1 signaling) PMID:35927303; ISS; IBA
- KCTD10: involved in, IDA (part of positive regulation of ferroptosis) PMID:30404837; ISS; IBA; IEA
- NFE2L2: involved in, IDA PMID:15983046
- UBR2: involved in, IDA PMID:15548684
- KCMF1: involved in, IDA PMID:37891180; IDA PMID:38297121; IBA
- TRIP12: involved in, IDA PMID:40928944; IBA
- ASB7: involved in, IDA PMID:39039081; IDA PMID:40440427; IBA
- DTX4: involved in, IDA (part of negative regulation of innate immune response) PMID:27692986; IBA
- FBXL22: acts upstream of or within, IDA PMID:22972877
- KLHL17: involved in, NAS PMID:29249570; IBA
- NEDD4L: involved in, IDA (has input KCNH2) PMID:21463633
- KLHL4: involved in, NAS PMID:29249570; IBA
- ZNRF1: involved in, ISS; IBA; IEA
- WWP2: involved in, IDA PMID:18776082; IMP PMID:19274063; IBA; IEA
- AXIN2: involved in, NAS PMID:9601641
- UBXN1: involved in, NAS PMID:15362974
- PEX12: involved in, ISS (part of protein quality control for misfolded or incompletely synthesized proteins) PMID:35768507
- KLHL32: involved in, NAS PMID:29249570; IBA
- SMURF2: involved in, IDA (part of negative regulation of MyD88-dependent toll-like receptor signaling pathway) PMID:21897371; IBA; IEA
- PSMB8: involved in, IMP PMID:26524591; IBA
- KLHL3: involved in, NAS PMID:29249570; IDA (part of renal sodium ion absorption) PMID:35093948; IBA
- KLHL10: involved in, NAS PMID:29249570; IBA
- TRIM48: involved in, IDA PMID:29186683
- PSMC6: involved in, NAS PMID:19489727; NAS PMID:33729481; IBA
- PSMB7: involved in, NAS PMID:19489727; NAS PMID:33729481; IDA PMID:34702852; IBA
- ITCH (itchy E3 ubiquitin protein ligase): involved in, IMP (has input LAPTM5) PMID:22009753; IDA PMID:29378950; IBA
- RBX1: involved in, IDA PMID:10230407; IDA PMID:15601839; IDA (part of cellular response to oxidative stress) PMID:15601839; IDA PMID:19782033; 24 more
- MTA1: involved in, IMP PMID:19805145
- GAN: involved in, NAS PMID:29249570; IBA
- KLHL25: involved in, NAS PMID:29249570
- KLHL34: involved in, NAS PMID:29249570
- MARCHF8: involved in, IDA PMID:36867660
- PSMB3: involved in, NAS PMID:19489727; NAS PMID:33729481; IDA PMID:34702852; IEA; 1 more
- KLHL36: involved in, NAS PMID:29249570; IBA
- PSMB6: involved in, NAS PMID:19489727; NAS PMID:33729481; IDA PMID:34702852; IBA
- RNF4: involved in, IMP PMID:18408734; IMP PMID:20212317; IMP PMID:20943951; IBA
- SIAH1 (siah E3 ubiquitin protein ligase 1): involved in, IMP PMID:28546513; IDA PMID:33591310; ISS; IBA
- BIRC2: involved in, IDA PMID:11907583
- CUL5: involved in, IDA PMID:21980433; IDA PMID:22190037; IDA (part of negative regulation of focal adhesion disassembly) PMID:26598620; IDA PMID:27910872; 9 more
- CTNNB1: involved in, IDA PMID:29374064
- DNAJB2: involved in, IMP PMID:21625540
- FBXW11 (F-box and WD repeat domain containing 11): involved in, IDA (part of positive regulation of canonical NF-kappaB signal transduction) PMID:10644755; IDA PMID:20347421
- SH3BGRL: involved in, IMP PMID:34331014; IBA
- RNF187: involved in, IMP PMID:20852630
- HERC2: involved in, IMP PMID:37480851; IEA
- VCP: involved in, NAS PMID:15743842; IMP PMID:20104022; NAS PMID:24424410; IDA PMID:31387940; 3 more
- APC: involved in, NAS PMID:9601641
- RNF126: involved in, IDA PMID:24981174
- AMBRA1: involved in, IDA PMID:33854232; IDA PMID:33854235; IDA PMID:33854239
- AMFR (autocrine motility factor receptor): involved in, NAS PMID:24424410
- KLHL2: involved in, NAS PMID:29249570; IBA
- PSMB1: involved in, NAS PMID:19489727; NAS PMID:33729481; IDA PMID:34702852
- SIRT1: involved in, IMP PMID:21841822
- BFAR: involved in, IDA (has input BFAR; has input TMBIM6) PMID:21068390; IBA
- PSMA7: involved in, NAS PMID:19489727; NAS PMID:33729481; IDA PMID:34702852; IBA
- TRIM45: involved in, IDA (part of negative regulation of inflammatory response) PMID:36681779
- ARMC8 (armadillo repeat containing 8): involved in, NAS PMID:35682545; IBA
- RFFL: involved in, IMP PMID:18382127; IMP PMID:22609986; IBA; IEA
- SIRT2: involved in, IMP PMID:21841822
- PSMB5: involved in, NAS PMID:19489727; NAS PMID:33729481; IDA PMID:34702852; IBA; 1 more
- UBE2D1: involved in, IDA (part of negative regulation of TORC1 signaling) PMID:35927303
- PSMD1: involved in, NAS PMID:19489727; NAS PMID:33729481; IBA
- UBR4: involved in, IDA (part of protein quality control for misfolded or incompletely synthesized proteins) PMID:23555265; IDA PMID:37891180; IDA PMID:38297121; IEA
- UBR5 (ubiquitin protein ligase E3 component n-recognin 5): involved in, IDA PMID:29378950; IEA
- ZYG11B: involved in, NAS PMID:31273098
- SPSB3: involved in, IDA PMID:29059170; IDA PMID:38418882; IBA
- LZTR1: involved in, IDA PMID:30442766
- KLHL29: involved in, NAS PMID:29249570; IBA
- SPOP: involved in, IMP PMID:22085717; NAS PMID:22632832; IMP PMID:32109420; IBA; 1 more
- PSMD8: involved in, NAS PMID:19489727; NAS PMID:33729481; IBA
- UBE2S: involved in, IDA PMID:27910872
- UBE2B: involved in, IDA PMID:10373550; IBA
- PRAMEF6: involved in, IDA PMID:26138980; IBA
- KLHL41: involved in, NAS PMID:29249570; IBA
- KLHL40: involved in, NAS PMID:29249570; IBA
- ASB11: involved in, IDA PMID:31387940; IDA PMID:38574733
- CDC34: involved in, IDA PMID:10373550; IDA PMID:20347421
- KBTBD3 (kelch repeat and BTB domain containing 3): involved in, NAS PMID:31898230; IBA
- PSMA1: involved in, NAS PMID:19489727; NAS PMID:33729481; IDA PMID:34702852; IBA
- KLHL27: involved in, NAS PMID:29249570; IBA
- PELI1: involved in, IMP PMID:29883609
- KLHL9: involved in, NAS PMID:29249570; IBA
- PCBP2: involved in, IMP PMID:19881509
- ZNRF2: involved in, IC PMID:22797923; IBA
- IFI27: involved in, IMP PMID:27194766
- FEM1C: involved in, IDA PMID:26138980; IBA
- TRIM36: involved in, IDA PMID:37875418; IMP PMID:41323265
- UBE2N: involved in, IDA (part of negative regulation of TORC1 signaling) PMID:35927303
- PSMD3: involved in, NAS PMID:19489727; NAS PMID:33729481
- RAD23A: involved in, IEA; IBA
- KLHL13: involved in, NAS PMID:29249570; IBA
- KLHL26: involved in, NAS PMID:29249570; IBA
- FAF1: involved in, NAS PMID:15743842
- RANBP10: involved in, NAS PMID:35682545; IBA
- RNF186: involved in, IDA PMID:23896122; IBA
- PSMD14 (proteasome 26S subunit, non-ATPase 14): involved in, NAS PMID:19489727; NAS PMID:33729481; IBA
- FBXW8 (F-box and WD repeat domain containing 8): involved in, IDA PMID:17205132
- AXIN1: involved in, NAS PMID:9601641
- NDFIP1: involved in, IMP PMID:18776082
- KLHL31: involved in, NAS PMID:29249570
- NPLOC4: involved in, NAS PMID:39329031; IBA; IEA
- ANKRD9 (ankyrin repeat domain 9): involved in, IMP PMID:30293565
- KLHL5: involved in, NAS PMID:29249570; IBA
- CUL4B: involved in, IDA PMID:25970626; IBA; IEA
- KLHL30: involved in, NAS PMID:29249570; IBA
- KLHL14: involved in, NAS PMID:29249570
- UBE3A (ubiquitin protein ligase E3A): involved in, ISS; IEA; ISS (part of negative regulation of TORC1 signaling) PMID:30020076
- RAB40C: involved in, IMP (has input ANKRD28) PMID:35512830
- PRAME (PRAME nuclear receptor transcriptional regulator): involved in, IDA PMID:26138980; IBA
- RNF216: involved in, IDA PMID:19893624; IBA
- SKP2: involved in, IMP PMID:27194766
- STUB1 (STIP1 homology and U-box containing protein 1): involved in, IDA (has input SMAD3) PMID:15781469; IDA PMID:19713937; TAS PMID:19953350; IDA PMID:24613385; 3 more
- PSMD7: involved in, NAS PMID:19489727; NAS PMID:33729481; IBA
- MDM2: involved in, TAS (has input TP53; part of proteasome-mediated ubiquitin-dependent protein catabolic process) PMID:23150757; IDA (part of negative regulation of signal transduction by p53 class mediator) PMID:29681526
- LRRC58: involved in, IDA PMID:40963025
- TRIM28: involved in, IMP PMID:36354136
- PSMC3: involved in, NAS PMID:19489727; NAS PMID:33729481; IBA
- PSMA3: involved in, NAS PMID:19489727; IMP PMID:26524591; NAS PMID:33729481; IDA PMID:34702852; 1 more
- UBXN7: involved in, NAS PMID:39329031; IBA
- KLHL18: involved in, NAS PMID:29249570; IBA
- ARMC5: involved in, IDA PMID:35687106; IDA PMID:35862218; IDA PMID:38225631; IDA PMID:39504960; 2 more
- TOPORS: involved in, IMP PMID:18077445
- COP1 (COP1 E3 ubiquitin ligase): involved in, IMP (has input JUN) PMID:14739464; IBA
- ELOB: involved in, NAS PMID:31273098
- SMURF1: involved in, IDA (has input SMAD7) PMID:11278251; IDA (part of negative regulation of MyD88-dependent toll-like receptor signaling pathway) PMID:21897371; IBA; IEA
- DDIT3: involved in, IDA PMID:17872950
- KBTBD4 (kelch repeat and BTB domain containing 4): involved in, NAS PMID:37628845
- ZER1: involved in, NAS PMID:31273098
- ASB2: involved in, IMP PMID:21119685; ISS; IEA
- APC2: involved in, NAS PMID:9601641
- RNF34: involved in, IDA PMID:15069192; IMP PMID:22064484; IMP PMID:25012219; IBA; 1 more
- FBXL19: acts upstream of or within, IDA PMID:22660580 | involved in, IDA (has input RAC1) PMID:23512198; IBA; IEA
- CUL2: involved in, NAS PMID:31273098; ISS (part of negative regulation of beige fat cell differentiation); IEA
- KLHL28: involved in, NAS PMID:29249570; IBA
- RAD23B: involved in, IEA; IBA
- MAEA: involved in, NAS PMID:35682545; IEA; IBA
- PSMC2: involved in, NAS PMID:19489727; NAS PMID:33729481; IBA
- TRIM9: involved in, IDA PMID:20085810
- PSMA4: involved in, NAS PMID:19489727; NAS PMID:33729481; IDA PMID:34702852; IBA

Genes annotated directly: involved in, IBA (73):
AFG2B, ASB1, ASB15, ASB16, ASB18, ATXN3L, CCIN, DCAF11, DTL, DTX1, DTX2, DTX3, DTX3L, FBXO10, FEM1A, IVNS1ABP, KBTBD12, KCTD2, KCTD5, LRRC75A, NHLRC3, NSFL1C, PJA1, PLAA, PRAMEF1,
PRAMEF10, PRAMEF11, PRAMEF12, PRAMEF13, PRAMEF14, PRAMEF15, PRAMEF17, PRAMEF18, PRAMEF19, PRAMEF2, PRAMEF20, PRAMEF22, PRAMEF25, PRAMEF26, PRAMEF27, PRAMEF33, PRAMEF4, PRAMEF5, PRAMEF7, PRAMEF8, PSMA8, PSMB10, PSMB11, RHOBTB3, RNF115,
RNF139, RNF145, RNF181, RNF229, SHARPIN, SIAH2, SIAH3, SPSB1, SPSB2, SPSB4, SYVN1, TRIM2, TRIM3, TRIM71, TRIM72, UBE2A, UBE2G1, UBE2U, UBE3D, UBXN11, UBXN2A, UBXN2B, ZFAND2A

Genes annotated directly: involved in, ISS (5):
TBL1X HUWE1 BMAL1 TBL1XR1 SOCS7

Genes annotated directly: involved in, IEA (11):
FBXL3 DERL1 ANAPC2 BAG6 USP14 UBR3 TRAF4 UBR7 PSMF1 ANAPC11 FAF2

Complexes and other annotated entities (69):
- 20S proteasome complex: involved in, IDA PMID:34702852
- 26S proteasome complex: involved in, NAS PMID:19489727
- 30S proteasome complex: involved in, NAS PMID:33729481
- Beta-catenin destruction core complex, APC-AXIN1-GSK3A variant: involved in, NAS PMID:9601641
- Beta-catenin destruction core complex, APC-AXIN1-GSK3B variant: involved in, NAS PMID:9601641
- Beta-catenin destruction core complex, APC-AXIN2-GSK3A variant: involved in, NAS PMID:9601641
- Beta-catenin destruction core complex, APC-AXIN2-GSK3B variant: involved in, NAS PMID:9601641
- Beta-catenin destruction core complex, APC2-AXIN1-GSK3A variant: involved in, NAS PMID:9601641
- Beta-catenin destruction core complex, APC2-AXIN1-GSK3B variant: involved in, NAS PMID:9601641
- Beta-catenin destruction core complex, APC2-AXIN2-GSK3A variant: involved in, NAS PMID:9601641
- Beta-catenin destruction core complex, APC2-AXIN2-GSK3B variant: involved in, NAS PMID:9601641
- CRL3 E3 ubiquitin ligase complex, ENC1 variant: involved in, NAS PMID:29249570
- CRL3 E3 ubiquitin ligase complex, IPP variant: involved in, NAS PMID:29249570
- CRL3 E3 ubiquitin ligase complex, KBTBD13 variant: involved in, NAS PMID:22542517
- CRL3 E3 ubiquitin ligase complex, KBTBD2 variant: involved in, NAS PMID:37628845
- CRL3 E3 ubiquitin ligase complex, KBTBD3 variant: involved in, NAS PMID:31898230
- CRL3 E3 ubiquitin ligase complex, KBTBD4 variant: involved in, NAS PMID:37628845
- CRL3 E3 ubiquitin ligase complex, KBTBD6-KBTBD7 variant: involved in, NAS PMID:25684205
- CRL3 E3 ubiquitin ligase complex, KBTBD8 variant: involved in, NAS PMID:26399832
- CRL3 E3 ubiquitin ligase complex, KEAP1 variant: involved in, IDA PMID:29249570
- CRL3 E3 ubiquitin ligase complex, KLHL1 variant: involved in, NAS PMID:29249570
- CRL3 E3 ubiquitin ligase complex, KLHL10 variant: involved in, NAS PMID:29249570
- CRL3 E3 ubiquitin ligase complex, KLHL11 variant: involved in, NAS PMID:29249570
- CRL3 E3 ubiquitin ligase complex, KLHL12 variant: involved in, NAS PMID:29249570
- CRL3 E3 ubiquitin ligase complex, KLHL13 variant: involved in, NAS PMID:29249570
- CRL3 E3 ubiquitin ligase complex, KLHL14 variant: involved in, NAS PMID:29249570
- CRL3 E3 ubiquitin ligase complex, KLHL15 variant: involved in, NAS PMID:29249570
- CRL3 E3 ubiquitin ligase complex, KLHL16 variant: involved in, NAS PMID:29249570
- CRL3 E3 ubiquitin ligase complex, KLHL17 variant: involved in, NAS PMID:29249570
- CRL3 E3 ubiquitin ligase complex, KLHL18 variant: involved in, NAS PMID:29249570
- CRL3 E3 ubiquitin ligase complex, KLHL2 variant: involved in, NAS PMID:29249570
- CRL3 E3 ubiquitin ligase complex, KLHL20 variant: involved in, NAS PMID:29249570
- CRL3 E3 ubiquitin ligase complex, KLHL21 variant: involved in, NAS PMID:29249570
- CRL3 E3 ubiquitin ligase complex, KLHL22 variant: involved in, IDA PMID:37788672
- CRL3 E3 ubiquitin ligase complex, KLHL23 variant: involved in, NAS PMID:29249570
- CRL3 E3 ubiquitin ligase complex, KLHL24 variant: involved in, NAS PMID:29249570
- CRL3 E3 ubiquitin ligase complex, KLHL25 variant: involved in, NAS PMID:29249570
- CRL3 E3 ubiquitin ligase complex, KLHL26 variant: involved in, NAS PMID:29249570
- CRL3 E3 ubiquitin ligase complex, KLHL28 variant: involved in, NAS PMID:29249570
- CRL3 E3 ubiquitin ligase complex, KLHL29 variant: involved in, NAS PMID:29249570
- CRL3 E3 ubiquitin ligase complex, KLHL3 variant: involved in, NAS PMID:29249570
- CRL3 E3 ubiquitin ligase complex, KLHL30 variant: involved in, NAS PMID:29249570
- CRL3 E3 ubiquitin ligase complex, KLHL31 variant: involved in, NAS PMID:29249570
- CRL3 E3 ubiquitin ligase complex, KLHL32 variant: involved in, NAS PMID:29249570
- CRL3 E3 ubiquitin ligase complex, KLHL34 variant: involved in, NAS PMID:29249570
- CRL3 E3 ubiquitin ligase complex, KLHL35 variant: involved in, NAS PMID:29249570
- CRL3 E3 ubiquitin ligase complex, KLHL36 variant: involved in, NAS PMID:29249570
- CRL3 E3 ubiquitin ligase complex, KLHL38 variant: involved in, NAS PMID:29249570
- CRL3 E3 ubiquitin ligase complex, KLHL4 variant: involved in, NAS PMID:29249570
- CRL3 E3 ubiquitin ligase complex, KLHL40 variant: involved in, NAS PMID:29249570
- CRL3 E3 ubiquitin ligase complex, KLHL41 variant: involved in, NAS PMID:29249570
- CRL3 E3 ubiquitin ligase complex, KLHL42 variant: involved in, NAS PMID:29249570
- CRL3 E3 ubiquitin ligase complex, KLHL5 variant: involved in, NAS PMID:29249570
- CRL3 E3 ubiquitin ligase complex, KLHL6 variant: involved in, NAS PMID:29249570
- CRL3 E3 ubiquitin ligase complex, KLHL7 variant: involved in, NAS PMID:29249570
- CRL3 E3 ubiquitin ligase complex, KLHL8 variant: involved in, NAS PMID:29249570
- CRL3 E3 ubiquitin ligase complex, KLHL9 variant: involved in, NAS PMID:29249570
- CRL3 E3 ubiquitin ligase complex, SPOP variant: involved in, NAS PMID:22632832
- CRL3 E3 ubiquitin ligase complex, SPOP-SPOPL variant: involved in, NAS PMID:22632832
- CRL3 E3 ubiquitin ligase complex, SPOPL variant: involved in, NAS PMID:22632832
- GID E3 ubiquitin ligase complex, RMND5A-RANBP10 variant: involved in, NAS PMID:35682545
- GID E3 ubiquitin ligase complex, RMND5A-RANBP9 variant: involved in, NAS PMID:35682545
- GID E3 ubiquitin ligase complex, RMND5B-RANBP10 variant: involved in, NAS PMID:35682545
- GID E3 ubiquitin ligase complex, RMND5B-RANBP9 variant: involved in, NAS PMID:35682545
- Non-canonical FBXO45-MYCBP2-SKP1 E3 ubiquitin ligase complex: involved in, NAS PMID:34445249
- VCP-AMFR AAA ATPase complex: involved in, NAS PMID:24424410
- VCP-NPL4-UFD1-UBXN7 AAA ATPase complex: involved in, NAS PMID:39329031
- ZER1-Elongin C-Elongin B E3 ubiquitin ligase complex: involved in, NAS PMID:31273098
- ZYG11B (zyg-11 family member B, cell cycle regulator): involved in, NAS PMID:31273098

Further genes annotated to more specific terms (89):
- AKIRIN2 (akirin 2)
- AMN1 (antagonist of mitotic exit network 1 homolog)
- ANAPC1 (anaphase promoting complex subunit 1)
- ANAPC10 (anaphase promoting complex subunit 10)
- ANAPC13 (anaphase promoting complex subunit 13)
- ANAPC15 (anaphase promoting complex subunit 15)
- ANAPC16 (anaphase promoting complex subunit 16)
- ANAPC4 (anaphase promoting complex subunit 4)
- ANAPC5 (anaphase promoting complex subunit 5)
- ANAPC7 (anaphase promoting complex subunit 7)
- ASCC2 (activating signal cointegrator 1 complex subunit 2)
- ASCC3 (activating signal cointegrator 1 complex subunit 3)
- ATE1 (arginyltransferase 1)
- CCNF (cyclin F)
- CDC16 (cell division cycle 16)
- CDC20 (cell division cycle 20)
- CDC20B (cell division cycle 20B)
- CDC23 (cell division cycle 23)
- CDC26 (cell division cycle 26)
- CDC27 (cell division cycle 27)
- CUL7 (cullin 7)
- DCAF12 (DDB1 and CUL4 associated factor 12)
- DMAC2 (distal membrane arm assembly component 2)
- ECRG4 (ECRG4 augurin precursor)
- FBH1 (F-box DNA helicase 1)
- FBXL12 (F-box and leucine rich repeat protein 12)
- FBXL13 (F-box and leucine rich repeat protein 13)
- FBXL14 (F-box and leucine rich repeat protein 14)
- FBXL15 (F-box and leucine rich repeat protein 15)
- FBXL16 (F-box and leucine rich repeat protein 16)
- FBXL18 (F-box and leucine rich repeat protein 18)
- FBXL2 (F-box and leucine rich repeat protein 2)
- FBXL20 (F-box and leucine rich repeat protein 20)
- FBXL21P (F-box and leucine rich repeat protein 21, pseudogene)
- FBXL4 (F-box and leucine rich repeat protein 4)
- FBXL5 (F-box and leucine rich repeat protein 5)
- FBXL6 (F-box and leucine rich repeat protein 6)
- FBXL7 (F-box and leucine rich repeat protein 7)
- FBXL8 (F-box and leucine rich repeat protein 8)
- FBXO15 (F-box protein 15)
- FBXO16 (F-box protein 16)
- FBXO17 (F-box protein 17)
- FBXO2 (F-box protein 2)
- FBXO21 (F-box protein 21)
- FBXO22 (F-box protein 22)
- FBXO24 (F-box protein 24)
- FBXO25 (F-box protein 25)
- FBXO27 (F-box protein 27)
- FBXO3 (F-box protein 3)
- FBXO30 (F-box protein 30)
- FBXO32 (F-box protein 32)
- FBXO33 (F-box protein 33)
- FBXO34 (F-box protein 34)
- FBXO36 (F-box protein 36)
- FBXO38 (F-box protein 38)
- FBXO39 (F-box protein 39)
- FBXO4 (F-box protein 4)
- FBXO40 (F-box protein 40)
- FBXO41 (F-box protein 41)
- FBXO42 (F-box protein 42)
- FBXO43 (F-box protein 43)
- FBXO46 (F-box protein 46)
- FBXO47 (F-box protein 47)
- FBXO48 (F-box protein 48)
- FBXO5 (F-box protein 5)
- FBXO6 (F-box protein 6)
- FBXO8 (F-box protein 8)
- FBXW10 (F-box and WD repeat domain containing 10)
- FBXW12 (F-box and WD repeat domain containing 12)
- FBXW2 (F-box and WD repeat domain containing 2)
- FBXW4 (F-box and WD repeat domain containing 4)
- FBXW9 (F-box and WD repeat domain containing 9)
- FZR1 (fizzy and cell division cycle 20 related 1)
- KDM2A (lysine demethylase 2A)
- KDM2B (lysine demethylase 2B)
- KLHDC1 (kelch domain containing 1)
- KLHDC10 (kelch domain containing 10)
- LMO7 (LIM domain 7)
- LTN1 (listerin E3 ubiquitin protein ligase 1)
- NCCRP1 (NCCRP1, F-box associated domain containing)
- NEMF (nuclear export mediator factor)
- RIOK3 (RIO kinase 3)
- RNF10 (ring finger protein 10)
- TCF25 (TCF25 ribosome quality control complex subunit)
- TRIP4 (thyroid hormone receptor interactor 4)
- TRPC4AP (transient receptor potential cation channel subfamily C member 4 associated protein)
- TSPAN17 (tetraspanin 17)
- ZNF574 (zinc finger protein 574)
- ZNF598 (zinc finger protein 598, E3 ubiquitin ligase)
